# emotional dysfunction

Organism: Homo sapiens
Source: DisGeNET, all sources
Class: Mental or Behavioral Dysfunction

Score below 0.1, mostly text-mined (8):
- COMT (catechol-O-methyltransferase)
- ELK3 (ETS transcription factor ELK3)
- FMR1 (fragile X messenger ribonucleoprotein 1)
- HTR1A (5-hydroxytryptamine receptor 1A)
- MAOA (monoamine oxidase A)
- SLC1A3 (solute carrier family 1 member 3)
- SLC6A4 (solute carrier family 6 member 4)
- EBPL (EBP like)

UMLS: C0743479
